# mmu-miR-92a-3p (part 2 of 2)

Organism: Mus musculus
Source: DIANA-TarBase v9

Targets supported by HITS-CLIP, continued:
Rarg, Nrf1, Sirt4, S1pr1, Themis, Zdhhc15, Slco1b2, Fbxw7, Gm4841, Ypel5, Zfp607a, Myh3, Sbf1, Bend4, Nrap, Med19, Zscan26, Mindy1, Brca2, Tpcn1, Hycc1, Supv3l1, Seh1l, Foxp1, Ttc23,
Peli1, Kif20b, Kbtbd6, Srd5a3, Alg14, Myl9, Usp53, Plxnd1, Prox1, Eeig1, Bahd1, Fkbp9, Mycbp, Sirt1, Elovl2, Gzf1, Serpina3f, Lrba, Dolk, Hdac7, Inf2, Slco5a1, Zfp563, Asf1a, Rcbtb1,
Ctdspl, Pdss2, Abhd13, Plek, Mtres1, Dcaf8, Tbc1d10c, Rassf8, Coa4, Selenop, Bub3, Sin3a, Sash3, Gtf3a, Rnf6, Aldh4a1, Vps37c, Cmc4, Kif13a, Emilin2, Ccdc9b, Rbm42, Irf4, Ttc39b, Camta2,
Psmg1, Elmo1, Lpin1, Wrnip1, Ngly1, Lpp, Nxpe3, Srgn, Ttpa, Lsm2, Tuba8, Bag4, Orc4, Avpi1, Lpin2, Dop1a, Dmpk, Dnajc12, Abhd17b, Egfr, Dhrs11, Apoa4, Scamp3, Myh8, Ptprg,
Pop1, Cd4, Fahd1, Brinp3, Ssh1, Rnls, H2az2, Tmpo, Cd164, Slc5a3, Uaca, Actn2, Fam91a1, Il7r, Trim23, Hcls1, Slc30a4, Tmem43, Ints1, Dennd10, Tnfsf9, Map3k7, Zfp52, Hal, Epsti1,
Bbs2, Eefsec, Znfx1, Zfp646, Bcl9, Mitd1, Slc6a6, Slc2a6, Uggt2, Slc35d2, Tfb1m, Tubgcp6, Ets2, Tspan9, Asb3, Pcnx4, Zyx, Slc39a1, Arhgap19, Chmp3, Adam17, Arfgef2, Stk4, Cldn2, Irf2bpl,
Zfp738, Bmp1, Malsu1, Ifng, Vtn, Elovl7, Hadh, Cul4b, Zfp598, Mbtd1, Spdl1, Map3k14, Rap2a, Ifitm6, Upp1, Ahcy, Stag1, Cant1, Birc2, Dstyk, Bmp4, Sp3, Nr3c1, Zbtb21, Etv3,
Extl2, Gtf3c4, Inka2, Sh3bp1, Serinc5, Zfp715, Ncoa4, Grem1, Slc6a8, Lif, Smc4, Spry1, A630001G21Rik, Iffo2, Dnajc18, Zfp777, Jdp2, Pdcd4, Satb1, Mul1, Ssbp4, Evi2a, Sos1, Sgo1, Pcnt,
Mettl16, Parp14, Ubl4a, Usp6nl, Rbm12b2, Dera, Spty2d1, Fn1, Sptlc1, Pcdhb19, Snai2, Stat5a, Rtf2, Gpatch1, Vcl, Efnb2, Prps2, Tbc1d20, Zbtb1, Serpine1, Lysmd4, Itga2, Ap4m1, Lgr4, Glyctk,
Atg10, Stx5a, Commd6, Cd44, Jag2, Znhit6, Antxr1, Slc35g1, Sgk1, Tnfrsf9, Tbcel, Cep68, Or9g8, Pglyrp1, Apobec2, Washc3, Zfp677, Osbpl11, Cyp7a1, Rnf13, Exoc2, Zfp719, Nt5c3b, Fmo5, Slc15a3,
Zbtb35, Cyfip1, Sf3a2, C2cd2, Focad, Slc11a1, Naa40, Klf3, Trafd1, P4ha1, Igf2bp2, Acat3, Msantd3, Cd96, Kmo, Art3, Sgo2a, Kat6b, Rreb1, Pcdh1, Mat1a, Hao1, Ncaph, Txndc11, Clock,
Ric1, Pecam1, Irs2, Cops7b, Uggt1, Cyp1b1, Spn, Dennd2c, Ccndbp1, Sec31b, Deptor, Mphosph9, Haus4, Ubn2, Anapc7, Tlr5, Nab1, Jade3, Ptpre, Ilrun, Fundc1, Zfp35, Bcl2, Kif16b, Galnt3,
Suox, Prkch, Ep400, Tnfrsf26, Itgax, Ciao2a, Ccne2, Trp53bp2, Mrpl37, Ca13, Tmem156, Nup98, Pgap2, Calcrl, Sh3bgrl, Zfp516, Gm20547, Hypk, Alg6, Slc35a1, Laptm4b, Bbs1

Targets supported by HITS-CLIP, Western Blot, qCLASH, sRNA-Seq (1):
- Map2k4 (mitogen-activated protein kinase kinase 4)

Targets supported by HITS-CLIP, qCLASH (674):
2010315B03Rik, 6030458C11Rik, 9130401M01Rik, Aak1, Abca2, Abcb6, Abcg1, Abraxas2, Acap2, Acbd6, Acvr1b, Adam10, Ado, Adpgk, Aebp2, Afg2a, Afg3l1, Aggf1, Agl, Ago1, Ago4, Agrn, Ahctf1, Aicda, Ak2,
Aldh6a1, Ammecr1, Ampd2, Ankfy1, Ankrd28, Ankrd33b, Ankrd44, Anln, Anp32e, Ap3b1, Ap4b1, Api5, Appl1, Arglu1, Arhgef12, Arhgef2, Arhgef6, Arid4b, Arl5a, Arl5b, Arrdc3, Asb13, Aspm, Asxl1, Atad2,
Atad2b, Atg16l1, Atg2a, Atl3, Atm, Atosa, Atp11b, Atp2a3, Atp6v0e, Atr, Atxn3, Atxn7l1, Avl9, B4galt5, Baz1b, Baz2a, Bcat2, Bcl10, Bcl2l11, Bdp1, Bicd2, Bltp3b, Bmf, Bmp2k, Bms1,
Bptf, Braf, Brap, Brcc3, Brd7, Brd8, Brd9, Bri3bp, Brms1l, Bsdc1, Btg2, Bub1b, C2cd3, Capn1, Casp1, Casp2, Cbfa2t3, Cbx4, Cbx6, Ccdc6, Ccnf, Ccng2, Ccnl2, Ccnt2, Ccz1,
Cd22, Cd2ap, Cd69, Cd74, Cdc25b, Cdk12, Cdk13, Cdk6, Cebpb, Cebpz, Cecr2, Cenpc1, Cep97, Cerk, Chd1, Chd2, Chpf2, Cit, Clic4, Clint1, Cnn2, Cnot9, Cog3, Col1a2, Col4a5,
Commd1b, Cpeb2, Creb3l2, Crebbp, Creld1, Cry2, Cstf2, Ctsa, D16Ertd472e, Dbr1, Dcp1a, Ddi2, Ddit4, Ddx46, Dek, Dennd1b, Dennd5b, Dgkd, Dhrs4, Dhx36, Dhx8, Diaph3, Dlg1, Dmxl1, Dnajb12,
Dnajc4, Dnajc9, Dot1l, Dr1, Drc8, Dtl, Dusp2, Dut, E2f3, E2f4, E2f8, Eaf1, Ecd, Echdc1, Edc4, Edem1, Edem2, Edem3, Eea1, Efr3a, Egr1, Ehbp1, Ehbp1l1, Ehmt1, Ehmt2,
Eif2ak1, Eif4ebp2, Eif6, Emc1, Eml4, Emsy, Entpd7, Ep300, Epc1, Epg5, Eps15l1, Ercc6, Esf1, Faf1, Fam120a, Fam76a, Fbrsl1, Fbxo31, Fbxo9, Fcf1, Fcho2, Fem1c, Fhip2a, Fhip2b, Fign,
Fkbp15, Flnb, Fmnl3, Fmr1, Fnbp4, Fnip1, Fntb, Fosl2, Foxo1, Frg1, Ftsj3, Galk2, Gan, Gatc, Gatm, Gclm, Gcn1, Gfpt1, Gga2, Gigyf1, Gimap6, Gk, Gla, Gmpr2, Gmps,
Gna13, Golga4, Gpatch8, Gphn, Gpr107, Gpr137b, Gpr180, Gpt2, Gsk3a, Gsr, Gstt3, Gtf2f1, Gxylt1, H1f1, H2-T24, H2ac8, Haus6, Hbp1, Hcfc1, Hcn2, Hdgfl2, Heatr1, Heca, Heg1, Herpud1,
Herpud2, Hif1an, Hipk2, Hivep1, Hjurp, Hk2, Hltf, Hmga2, Hmgb2, Hmmr, Hmox1, Hook3, Hps6, Hsd17b4, Hspa14, Htt, Hus1, Iah1, Ide, Ifih1, Ikzf3, Il10rb, Imp4, Impa2, Ing4,
Ing5, Inpp5d, Inppl1, Irf2bp2, Itgav, Itgb3, Itpr3, Itprid2, Kat2a, Kat6a, Kcmf1, Kdm3b, Kdm4a, Kdm6a, Kdm6b, Kdsr, Kif11, Kif14, Klf13, Klhl18, Kmt2a, Kmt2c, Kmt2d, Kpna4, Larp4,
Ldlrad3, Limd1, Lman2, Lmbr1l, Lmnb1, Lmo7, Lmtk2, Lpcat3, Lrch1, Lrch3, Lrp10, Lrp6, Lrrk1, Lsm14a, Lsp1, Ltn1, Mafg, Magt1, Mak16, Maml1, Man2a1, Man2b1, Map3k3, Marf1, Mark2,
Mars1, Mast2, Mbtps2, Mcm2, Mcm4, Mcm5, Mcm6, Mcm7, Mcmbp, Mcph1, Mdn1, Med1, Med12, Med13, Med14, Med6, Metap1, Mfsd12, Mki67, Mknk2, Mlec, Mlh3, Mob1a, Morc3, Mpdu1,
Mphosph10, Mphosph8, Mrpl39, Mrs2, Msi2, Msl2, Mtap, Mtf2, Mthfd1, Mthfd1l, Mtmr1, Mtmr14, Mtrex, Mtss1, Mxd4, Myg1, Myo1c, Naa25, Nampt, Naxe, Nbeal1, Ncapd2, Ncapd3, Ncbp3, Nceh1,
Ndufa11, Nek9, Nelfa, Neurl4, Nfat5, Nfatc1, Nfatc2ip, Nfxl1, Nolc1, Nop14, Nopchap1, Notch2, Npepl1, Nsmce1, Nup133, Nup153, Nup188, Nup58, Nup85, Nvl, Oga, Otud4, Pa2g4, Pabir2, Paf1,
Pan3, Parp2, Parp3, Paxbp1, Pcca, Pck2, Pde12, Pde3b, Pdlim5, Pdzd8, Pelp1, Pfkl, Pgap1, Pggt1b, Pgs1, Phc3, Phf12, Phf13, Phf5a, Phgdh, Phlpp2, Pias4, Pigm, Pim1, Pip4k2c,
Pkdcc, Pkn2, Pnn, Pnp, Pola1, Polq, Polr2b, Pom121, Pop4, Pou2f1, Ppat, Ppm1h, Ppp1r12c, Ppp1r14c, Ppp1r15b, Ppp1r37, Ppp1r8, Ppp1r9b, Ppp2r3c, Ppp4r3b, Pptc7, Ppwd1, Prc1, Prkci, Prkd2,
Prkx, Prmt2ip, Proser1, Prpf38b, Prr11, Psmb8, Ptar1, Ptbp1, Ptp4a3, Ptpn23, Ptprc, Purb, Pygo2, Qser1, Rab12, Rab28, Rab8b, Rad17, Rad50, Ranbp9, Rap2c, Rars2, Rassf3, Rbbp6, Rbl1,
Rbm15b, Rbm26, Rbm27, Rbm33, Rbm38, Rcl1, Rcn2, Rcor3, Reep6, Rest, Rfc1, Rfx7, Rgp1, Rif1, Ripk2, Rnf139, Rnf149, Rnf213, Rnf25, Rock2, Rpia, Rprd2, Rps6kb1, Rrm1, Rrs1,
Rsbn1, Rsbn1l, Runx1, Scai, Scpep1, Sde2, Sec63, Sel1l, Sema7a, Sephs1, Serp1, Setd1b, Setd2, Sf3a3, Sfswap, Sft2d2, Sh3pxd2a, Simc1, Slbp, Slc12a2, Slc12a6, Slc16a6, Slc24a3, Slc25a16, Slc25a20,
Slc30a6, Slc35b4, Slc35f2, Slc43a2, Slit2, Smarcal1, Smc1a, Smc2, Smc3, Smc5, Smchd1, Smg1, Smg5, Smg8, Smurf2, Snapc1, Snx13, Snx27, Snx5, Sp140, Sp4, Spen, Sppl2a, Spred1, Spryd4,
Ss18, St8sia1, St8sia4, Stk10, Stk35, Strn, Stxbp3, Stxbp5, Suco, Supt16, Susd3, Suz12, Swap70, Synrg, Syvn1, Tada2b, Taf15, Taf8, Tasor, Tbc1d10b, Tbc1d8b, Tbl3, Tcerg1, Tcf4, Tef,
Tent4a, Tent4b, Terf2, Tet3, Tgs1, Thoc2, Thumpd1, Timm17b, Timm22, Timm29, Tle4, Tln1, Tmco1, Tmco6, Tmem120a, Tmem131l, Tmem165, Tmem245, Tmem38b, Tmem70, Tnf, Tnfsf14, Tnpo1, Tnrc6a, Top2a,
Top3a, Topors, Tor1b, Tox, Tram2, Trappc10, Treml2, Triap1, Trib1, Trib3, Trim25, Trpm7, Tsc2, Tsr1, Tstd3, Ttc7, Tubgcp3, Txnip, Ubr1, Ubxn7, Uhrf1, Uhrf2, Upf1, Usf2, Usp28,
Usp31, Uvrag, Vcpip1, Virma, Vldlr, Vps11, Vps13b, Vps39, Vps45, Vps52, Wdhd1, Wdr11, Wdr36, Wdr43, Wdr45b, Wdr75, Wdr81, Wee1, Xpo4, Xrn2, Xylt2, Yod1, Ythdc1, Ythdf2, Yy1,
Zbtb18, Zbtb34, Zbtb39, Zbtb47, Zc3hav1, Zeb1, Zfc3h1, Zfp281, Zfp282, Zfp292, Zfp36, Zfp568, Zfp622, Zfp654, Zfp703, Zfp867, Zfp91, Zfpl1, Zfpm1, Zfyve26, Zkscan7, Zmpste24, Zmynd8, Znrf2

Targets supported by HITS-CLIP, qCLASH, sRNA-Seq (392):
Ipo7, Rufy3, Scd1, Sh3glb1, Nucleolin, Ddx6, Ap1m1, Mat2a, Dhx15, Myef2, Ipo9, Riok3, Nisch, Stip1, Vasp, Bnip3l, Slc25a12, Ndufv2, Anp32a, Cd200, Sec22b, Mapk1, Adam19, Hacd3, Dync1h1,
Sf3b1, Ik, Usp15, Tra2b, Ssrp1, Fip1l1, Rbm39, Rps4x, Ago2, Etf1, Rimoc1, Cbfb, Fbxo21, Gna12, Clasp2, Blmh, Cct5, Uhmk1, Jarid2, Tubb4b, Ldlr, Phip, Jmjd1c, Kmt5a, Ireb2,
Nfe2l1, Ostc, Ddx5, Insig1, Gsk3b, Serinc3, Pank3, Nucks1, Stub1, Grcc10, Ppp4r2, Ppp6c, Slc38a2, Glyr1, Luc7l2, Rev3l, Ppp1cb, Pcyt2, Gnai3, Hs6st1, Pds5a, Scd2, Ylpm1, Parp1, Tpr,
Dnaja2, Tusc2, Herc2, Ankrd17, Eif4e2, Mark3, Smarcb1, Clcn4, Arpc2, Dhrs1, Golm2, Mfsd1, Cct7, Tlk1, Hnrnpul1, Atp6v0d1, Gspt1, Atf4, Srrm1, Klhdc10, Prrc2a, Mrpl51, Smg7, Max, Tnks,
9530068E07Rik, Ptpa, Qdpr, Prpf8, Copa, Rpn1, Ppp1ca, Rsl1d1, Igsf3, Rnf7, Ipo5, Hspd1, Sod2, Cyb5b, Os9, Eif4b, Zfp207, Hspa4, Nop56, Relch, Gdi1, Kifap3, 2510009E07Rik, Ctbp1, Ubfd1,
Ggnbp2, Mapk8ip3, Trpc4ap, Sec24c, Usp48, Grk2, Cpsf6, Uba3, Hnrnpa2b1, Agfg1, Csnk1a1, Ywhae, Ddx3x, Lamp2, Hnrnpa3, Kdm5b, Fbxw11, Ganab, Smarca5, Yars1, Cnih1, Bsg, Acadl, Slc25a11, Son,
Hsp90ab1, Atp5f1a, Trappc8, Mcl1, Ndufs4, Vezt, Khdrbs1, Calm2, Srebf2, Calr, U2surp, Wnk1, Serf2, Rpl22, Akap9, Psip1, Psma6, Strap, Papola, Anapc5, Them4, Lims1, Araf, Vps13c, Hspa9,
Rrp1, Tkt, Fus, Hadha, Npepps, Ccar1, Lsm14b, Hnrnpd, Pip5k1c, Mtmr2, Nars1, Mtpn, Klf6, Dynlt3, Vps41, Tm9sf3, Lamp1, Atp5f1b, Gtf2a1, Enah, Ube4b, Trim35, Srrm2, Kdm2a, Kat7,
Dctn3, Hnrnpm, Txn1, Arcn1, Mdh1, mt-Co1, Prkar2a, Trim36, Fbxo11, Gmfb, Cct4, Cmpk1, Napa, Tmx4, Nipsnap2, Osbpl9, Ppp2ca, Madd, Tardbp, Nmt2, Ahcyl1, Eps15, Pten, Cpeb4, Rnf157,
Psmd2, Hnrnpul2, Maz, Pabpc1, Polr2a, Wdr26, Eif3c, Dld, Actr2, Mycbp2, Cct8, Eif4g1, Srp14, Glg1, Ndufa5, Dpysl2, Snrnp200, Prpf40a, Ubr3, Mrpl12, Hnrnpu, Abce1, Ube2d3, Sh3kbp1, Luc7l3,
Ddb1, Nbr1, Atp6ap1, Prpf19, Birc6, Oxct1, Ppp3cb, Aco2, Ubb, Snx6, Psma7, Copb2, Hspa5, Nsfl1c, Got2, Arpc5, Srsf11, Aars1, Macf1, Tom1l2, Eprs1, Dpp3, Abcf1, Ybx1, Klf7,
Top2b, Psme4, B3gat3, Acadm, Trappc1, Bcl2l1, Polr2m, Rpl3, Atrnl1, Samm50, Rps8, Atp1a1, Gdf11, Myo5a, Cdc34, Dcun1d1, Dhcr24, Wiz, St13, Zc3h15, Hectd1, Dmxl2, Usp3, Itm2b, Ythdf3,
Nedd4, Lrrc58, Hars1, Cope, Uqcrc1, Prune1, Arfgef1, Cct2, Kif5b, Cdc123, Cdc37, Zfp871, Cfl2, Camsap2, Npm1, Eif4g2, Rac1, Dcaf6, Fau, Tm9sf2, Srsf2, Usp47, Atrx, Crbn, Usp34,
Rnf187, Slc44a2, Aacs, Kpnb1, Metap2, Ctsd, Cic, Rpl5, Map4k4, Cul3, Nf1, Scfd1, Zfp512, Spcs1, Smarcc1, Strbp, Arih1, Marchf6, Ddost, Hsp90b1, Chd4, Phf10, Map2k1, Calm3, Zswim8,
Capzb, Top1, Copg1, Trim37, Hnrnpa0, Syncrip, Ubr5, Eef2, Vps53, Wdr82, Fubp1, Cltc, Lpgat1, Ube2k, Ube2h, Anp32b, Nrdc, Hdac2, Ppp4r1, Eif5b, Grsf1, Rad23b, Rpl13, Cdc42bpb, Atp2a2,
Fto, Exoc5, Rars1, Trim44, Fxr1, Bzw1, Copb1, Eif3a, Setd7, Nsd1, Ccdc50, Syne1, Arl6ip5, Bcat1, Gls, Pgam1, Fasn

Targets supported by HITS-CLIP, sRNA-Seq (1152):
Ergic2, Gyg1, Dpy30, Park7, Dnaaf9, Cwc15, Ndufa8, Ybx3, Sra1, Ldha, Rnf2, Cdc27, Actn1, Eif3d, Ufc1, Atp1b1, Ankrd46, Mpnd, Ap1s1, Sptan1, Zfp644, Dnajc5, Pik3r3, Itsn1, Brd2,
Eif3e, Klhl13, Nrp1, Herc1, Plekha5, Tpm4, Psd3, Hmgcr, S100pbp, Zmiz1, Atp6v0a1, Ap1s2, Fchsd2, Scp2, Drg1, Limk2, Sdf2, Tmeff1, Ube2e1, Phc2, Kras, Ogdh, Anxa2, Dctn2, Pfkp,
Zc2hc1a, Nptn, Dip2c, Commd8, Synj1, Tppp3, Eif3h, Zmynd11, Zfp706, Cdh2, Rasa1, Nsdhl, Coro1a, Syt11, Inpp4a, Tm7sf2, Dnajc14, Slc20a1, Adam11, Rapgef6, Trak2, Ppp2cb, Pcdh7, Ddx1, Atxn2,
Foxn3, Elp2, Cdc42bpa, Ssr3, Ergic3, Naa35, Nmt1, Cops5, Rps5, Abi2, Ap2a2, Prkar2b, Sugt1, Gsto1, Septin11, Matr3, Fhl1, Mapre1, BC005537, Commd3, Ap1g1, Ano10, Echs1, Akr1a1, Ndufa9,
Hif1a, Rtn4, Tpi1, Tpm3, Slc25a39, Dnajc2, Trim32, BC004004, Ifrd1, Zfp532, Gdi2, Atp11a, Arl8b, Adgrl2, Nup88, Smpd1, Smap1, Sptlc2, Kidins220, Stat2, Nlk, Atp1b3, Esyt1, Ppp3r1, Lss,
Fam107b, Enc1, Itgb1, Cdc50a, Sec23a, Ppp6r1, Tor1aip2, Marcks, Fkbp4, Psma1, Azin1, Rtca, Ppm1b, Sri, Vdac2, Taf10, Eif1, Mocs2, Lclat1, Sucla2, Klhdc3, Psmd12, Pex19, B230219D22Rik, Sar1a,
Atp2c1, Arhgap12, Cox6b1, Dgcr2, Rpl22l1, Mcrip1, Cyc1, Setd3, Tango2, Dmtf1, Gtf2b, Mtus1, Pcm1, Lrpprc, Gpc1, Rnf214, Ppp3ca, Cldnd1, Ube2l3, Btbd2, Prrc2b, Sdhb, Ube2b, Ip6k2, Gpbp1,
Arpc1b, Txnl1, Fkbp3, Alg2, Amz2, Rab2a, Sfxn1, Naca, Aurkaip1, Huwe1, Epb41l1, Jpt2, Srpk2, Vdac1, Bdh1, Atp6v1b2, Maged1, Ank2, Reps1, Chp1, Rnf38, Fnbp1l, Pmpca, Ankrd13a, Emc4,
Arhgdia, Ecpas, Cyrib, Tnpo3, Ppib, Amfr, Chd8, Scarb2, Rabgap1l, Ralgapb, Grb10, Mlf2, Slc17a6, Rnf220, Stam, Ndufa12, Sdc3, Map7d1, Rab18, Snx2, Thoc7, Nbdy, Ap3d1, Tma7, Ifnar1,
Ocrl, Mgat4b, Cdk5r1, Mdm4, Slc25a36, Rb1cc1, Ccser2, Adgrl1, Epm2aip1, Tomm70a, Usp19, Pik3cd, Cd151, Ptp4a1, Nsf, Atp6v1h, Sqle, Nrbp1, Gabarapl1, Dynll2, Scyl2, Dap3, Mapk6, Rnf41, Mfn1,
Strn3, Rab11fip2, Wdr13, Mtmr4, Pabpn1, Got1, Taok2, Bclaf1, Sfxn3, Kif3a, Cab39, Romo1, Plk2, Slc9a6, Nap1l4, Ndufb3, Camk2d, Arpc5l, Prkar1a, Nufip2, Bace1, Bnc2, Rnf20, Ube2d1, Rabgap1,
Smarcc2, Shoc2, Trrap, Serinc1, Rps14, Micu3, Rab6a, Atp2b1, Med8, Ufm1, Rbx1, Vapa, Akt3, Zfp664, Rsrc2, Arf3, Fyn, Oat, Rusc1, Cul4a, Nck1, Specc1l, Farp1, Vps35, Ywhah,
Wdfy3, Pgm2l1, Nsd2, Rhob, Ube2o, Ube2n, Faf2, Osbpl8, Fbxo25, Pfn2, Nsg2, Shtn1, Pcbp2, Tle1, Cat, Stx7, Srpk1, Canx, Tpm1, Nedd8, Ptp4a2, Tfg, Slc25a1, Gde1, Cnot1,
Pak1, Adissp, Flii, Gng10, Rufy2, Eif4g3, Itga6, Prdx5, Scoc, Uqcrfs1, Supt6, Rab5a, Adh5, Eif3f, Tcp1, Nckap1, Slc7a1, Tsn, Acsl4, Srp72, Chmp2a, Mkln1, Pum2, Coro2a, Crip2,
Azi2, Mrpl20, Phf20, Coro1b, Smarca4, Caprin1, Rab1a, Ndufb7, Dnajb2, Atp5f1e, Rbm4, Utrn, Pde4dip, Mink1, Srgap3, Idh3a, Ilf3, Mrps18c, Anapc1, Cdc42, Psap, Rap1b, Trp53inp2, Ddx17, Etnk1,
Ssb, Sbno1, Peg10, Rhoa, Cdc23, Qrich1, Dcun1d4, Ahsa1, Prnp, Snx4, Fbxw2, Bltp2, Mapk8, Trak1, Trir, Raph1, Nf2, Psma5, Sc5d, Zdhhc17, Ccdc186, Ube2a, Cnbp, Cyp51, Ptpra,
Poldip3, Sptbn1, Laptm4a, Mapre2, Nap1l1, Atg12, Cyfip2, Psmc2, Sh2b3, Lgmn, Uqcr11, Ndufa2, Cox7b, Rhot1, Gnao1, Tbc1d14, Rab5c, Kitl, Supt5, Ubqln1, Rtcb, Cplx2, Ciapin1, Klhl9, Exoc4,
Ablim1, Ncoa7, Ddx24, Chd9, Spock2, Lmbrd2, Arhgap5, Gapvd1, Atp6v1a, Cers6, Ctps2, Marchf8, Cops8, Cd81, Cadm1, Map4, Pkia, Mapk9, Bag6, Ociad1, Dock4, Arhgap21, Alcam, Cd63, Septin7,
Mtmr7, C1qbp, Ptprd, Zfp369, Zfp106, Dvl3, Ndufv3, Rpl15, Lnpep, Gnb4, Apc, Ssr2, Txnrd1, Spcs2, Vmp1, Kif2a, Psmb2, Stk39, Capns1, Clta, Prkaca, Ranbp1, Nrg1, Fem1b, Parva,
Stx12, Rps6ka3, Sdhc, Rab11a, Cds2, Stat3, Itga7, Sgta, Sf1, Arf4, Zfp318, Plaa, Necap1, Uck2, Pafah1b2, Alas1, Tmem9, Dhx30, Zc3h11a, Tspyl1, Prdx3, Tsc22d3, Zfr, Ubap2l, Emc2,
Ndufb5, Rragd, Stt3a, C2cd5, Hspa4l, Cand1, Sdcbp, Dtnb, Akap12, Cst3, Zranb2, Calu, Wdr37, Usp22, Stau1, Bbln, Zmym4, Tbcb, Gigyf2, Ranbp2, Ece1, Rab11b, Lrrc59, Aff3, Cep170,
Psmd8, Yme1l1, Sec14l1, Mprip, Cdip1, Chordc1, Rraga, Lifr, Prelid1, Nras, Rabggtb, Rab7, Mef2a, Dennd1a, Arpc3, Mrpl21, Mbd5, Zfp639, Cacna1a, Appbp2, Cd47, Tubb3, Dab2ip, Clcn3, Bltp1,
Ccni, Cdc16, Eif4e, Bcl2l13, Kpna1, Akap11, Bcas2, Tspyl4, Slc2a3, Dbi, H1f2, Saraf, Ccdc28b, Dnm1l, Samd8, Cpe, Erg28, Msl1, Pnpla8, Rab14, Eif4a2, Gbf1, Csnk1g1, Ubtd2, Dzip3,
Ube2e2, Dctn4, Tmem87b, Thsd7a, Atp5po, Crk, Atp5mc3, Pacs2, Spag9, Cdk16, Tsg101, Nav3, Ndel1, Ankrd50, Atxn10, Hmgcs1, Atp5pb, Setd5, Ube3c, Usp5, Ykt6, Prkcd, Arhgef7, Lypla1, Rnf14,
Tbrg1, Clasp1, Bap1, Gnaq, Pja2, Psme3, Ube2z, Wdr1, Mga, Prkra, Nktr, Cspp1, Hnrnpk, Ric8a, Ctsb, Gtf2h5, Psmd11, Ubl3, Rere, Zfp266, Ppme1, Cbx7, Gnas, Anxa5, Tnpo2,
Ankrd11, Fam168b, Pbrm1, Prkce, R3hdm1, Ncor1, Ndufb1, H3f3b, Nkain1, Psen1, Snd1, Kctd10, Ywhab, Ctr9, Larp4b, Pam, Fkbp8, Cdk17, Sar1b, Ppip5k2, Pdhb, Tsc22d1, Ktn1, Apex1, Ralgapa1,
Ptpn12, Lgals8, Slc25a3, Txndc17, Acsl3, Exoc3, Psme1, Mapre3, Usp32, Nav1, Dnaja1, Fam216a, Rab1b, Memo1, Agap1, Kpna3, Rab5if, Paip1, Pdcd10, Fscn1, Cmas, Acox1, Dram2, Tbpl1, Atic,
Uap1, Agps, Frmd4a, Wac, Spop, Gpx1, Vat1, Rogdi, Cops3, Add1, Tspan5, Limd2, Baz2b, Selenot, Tmem33, Wars1, Paics, Csnk1g3, Psma2, F2r, Acaca, Hnrnpl, Septin6, Prkar1b, Dda1,
Spast, R3hdm4, Zdhhc9, Hmbox1, Eif3l, Rheb, Kdelr1, Sgcb, Nme1-nme2, Bach1, Mrpl33, Eloc, Flot1, Iars1, Bzw2, Mia3, Eif5, Rbis, Slc25a4, Zfp638, Fnta, Atad1, Ugcg, Uba1, Ppp2r2a,
Prune2, Eef1a2, Serbp1, Idh1, Tanc2, Sbk1, Csnk1e, Tcf12, Sub1, Xpr1, Ndufs1, Ap1ar, Dusp3, Actb, Tmem50a, Sdha, Ubl5, Golga2, Stt3b, Sestd1, Gatad1, Prkacb, Ap2b1, Ubap2, Vps50,
Polr3g, Acly, Akt1, Ctnnb1, 1110004F10Rik, Ulk2, Rbbp7, Cox7a2, Macroh2a1, Kif1b, Cuedc2, Tnks2, Nol7, Becn1, Reep5, Srsf10, Prkag2, Washc2, Ppp1r21, Stard4, Mrps23, Cox14, Pfdn2, Plekha1, Ola1,
Polb, Fh1, Fth1, Lbh, Tpd52l2, Cs, Ist1, Picalm, Psmb1, Xpo1, Cpd, Hnrnpab, Rnf130, Cnr1, Xbp1, Edf1, Dcun1d3, Nol4l, Prepl, Rnf146, Cttn, Dffa, Nup93, Rlim, Cyb5a,
Ndufs2, Greb1l, Psmd6, Hsd17b12, Csde1, Raly, Sdf4, Clip2, Ncstn, Rnf10, Eif2s3y, Txn2, Coa3, Rbms1, Ppp2r1a, Surf4, Slc30a9, Idh3b, Atp6ap2, Slc38a1, Ablim3, Mrm1, Tfrc, Vbp1, Arhgap35,
Ywhag, Cops7a, Clip1, Hdlbp, Dgkz, Golga7, Prkca, Bmpr2, Jkamp, Ythdf1, Hp1bp3, Afdn, Mff, Dars1, Zmym3, Eif5a, Dhx57, Cep120, Usp33, Septin9, Fry, Nedd4l, Sbds, Ndrg1, Zfand5,
Eif1b, Isca1, Sec61a2, B3galt1, Tubb2a, Marchf7, Nudt4, Tm2d2, Rnf11, Calm1, Ndufs7, Taok1, Asap1, Jak1, Psmd13, Paip2, Plec, Dock7, Mfn2, Fam171a1, Dcaf7, Eif1a, Skp1, Pdia3, Tnfaip1,
Ndfip1, Manf, Slc8a1, Ndrg4, Slc25a51, Esyt2, Map1a, Myo1b, Mien1, Nucb1, Kars1, Lasp1, Psmc6, Gnl3l, Ppa1, Cnot7, Brwd1, Rbm5, Rab3a, Brk1, Ndufb9, Thrap3, App, Cnn3, Msn,
Csnk2a1, Zcrb1, Lnpk, Ndufv1, Ube4a, S100a10, Naa15, Abr, Idh3g, Sec13, Cpne3, Zmym2, Cox5a, Tmx1, Sqstm1, Nxf1, Spryd7, Exoc1, Med10, Entr1, Ttbk2, Ptpn9, Dbn1, Rgs4, Shc1,
Dock11, Purg, Kctd20, Cept1, Gns, Nsd3, Srsf1, Ppp6r3, Mrps18b, Dclk1, Tes, Pygb, Cdk4, Hectd4, Srsf6, Ndufc1, Dhx9, Pi4ka, Sgpl1, Clu, Psmd1, Snx1, Anapc2, Lin7c, Marchf5,
Gak, Ttc1, Ppp1r2, Rc3h2, Acot7, Tial1, Mmd, Mapt, Gab1, Cfap20, Tlk2, Uqcrc2, Anxa6, G3bp2, Klhdc2, Psma3, Mib1, Tmbim6, Dync1i2, Ube2q2, Plekhb2, Ldhb, Foxk2, Map1b, Ubash3b,
Cap1, Traf4, Opa1, Pde6d, Ivns1abp, Cops6, Tpp2, Atp9a, Nipsnap3b, Ankrd13c, Ogt, Puf60, Adap1, Cetn3, Vamp2, Ltap1, Midn, Scamp1, Srsf3, Prrc2c, Hsd17b7, Atp5mf, Capza2, Fgd4, Hip1,
Pafah1b1, Gnb1, N4bp2l2, Cript, Sec31a, Abi1, Magoh, Dlst, Rasal2, Vim, Mtch1, Taf1, Tmed9, Ubr4, Ttc13, Ube3a, Ppp2r5c, Sema4d, Dbnl, Ywhaz, Bag3, Mrps35, Cdk5, Lcor, Atp6v1e1,
Fstl1, Sacm1l, Snrk, Cog4, Magee1, Dynlrb1, Rab10, Ddah1, Rps26, Basp1, Vps26a, Il6st, Ube2r2, Pkm, Pcbp1, Rabep1, Arl2bp, Wdr47, Ilk, Usp14, Rap1gds1, Cacna2d1, Tuba1a, Fblim1, Atp5f1d,
Aldoa, Cbx5, Ctnnd1, Tmem65, Dpp8, Tagln2, Rbm18, Phf3, Lrrc42, Dkc1, Cmip, Atf2, Arf5, Sigmar1, Smad2, Ash2l, Extl3, Far1, Ppm1a, Afap1, Dicer1, Pid1, Copz1, Dlat, Pitpna,
Sod1, Clic1, Nrn1, Clcn5, Ssbp2, Daam1, Ssbp3, Usp9x, Trp53bp1, Casp3, Lrp12, Rad21, Rala, Ei24, Dusp6, Senp6, Rpn2, Dnajc13, Ap3m1, Pmp22, Trip12, Usp7, Aff4, Dst, Nme1,
Ttc3, Nomo1, Erp29, Gnptab, Mmp15, Cops2, Rbfox2, Chd3, Myadm, Elovl5, Ankrd12, Oxr1, Rtn2, Pih1d1, Bicdl1, Rbm25, Plcg1, Pdpk1, Immt, Ghitm, Gars1, Ahcyl2, Ptbp2, Fads1, Atp6v1c1,
Chmp5, Vps13a, Tenm3, Anxa7, Armc8, Ptbp3, Mtmr6, Gtf2i, Abhd12, Ttll7, Elovl6, Apbb2, Rnf4, Ppig, Atp8a1, Tuba1b, Brd4, Slc37a3, Naa38, Cul2, Actn4, Arpp19, Ccdc47, Mtdh, Cnot6,
Banf1, Ckap5

Targets supported by qCLASH (681):
0610030E20Rik 2510039O18Rik 5031439G07Rik Abcd1 Abcd4 Abcg4 Abhd16a Acin1 Acot4 Actg1 Actr3 Acyp1 Adam6b Adamtsl2 Adtrp Akirin1 Alkbh8 Anapc4 Ankrd60 Ap1g2 Apoo Aqr Arhgap11a Arhgef40 Arl2
Armc5 Arpc4 Arrdc1 Arrdc2 Atad3a Atf5 Atf6b Atp6v0c Atp6v1g1 Atxn2l Aup1 Bad Batf Bax Bccip Bet1l Bhlhe40 Bnip1 Bop1 Brf1 Brf2 Bst2 Bud23 Cachd1 Cacnb1
Cactin Cacybp Cad Camsap1 Carm1 Cars1 Cbx2 Ccdc137 Ccdc15 Ccdc43 Ccdc88a Ccm2 Ccna2 Ccnb1 Ccng1 Ccp110 Cd79a Cdc25a Cdca8 Cdk2ap2 Cdk7 Cdkn1b Cdkn2a Cdv3 Ceacam16
Cenpv Cep126 Cep170b Cep290 Cep43 Cfl1 Chchd6 Chuk Cibar1 Ciita Cimip5 Clcn7 Clns1a Clptm1l Cntnap1 Cntrl Cog5 Crnkl1 Ctc1 Ctnnbl1 Ctnnd2 Ctso Ctsz Cubn Cwc22rt6
Cwf19l2 Cxcl1 Cxcl9 Cxxc1 Cygb Cyp4f16 Cyth2 Dad1 Dapk3 Dazap1 Dcaf12 Dcaf13 Ddx10 Ddx18 Ddx21 Ddx27 Ddx41 Ddx49 Ddx54 Depdc5 Dhdh Dhrs7 Dhx29 Dlec1 Dmwd
Dnm2 Dnpep Dnph1 Dnttip2 Dock2 Dok1 Dph1 Drap1 Dtwd2 Dvl1 Dvl2 Dync1li2 Dynlt1c E2f1 E2f7 Eef1b2 Eef1g Efr3b Ehd3 Eif2s3x Eif3b Eif3g Eif4a3 Elp3 Emb
Eml5 Endou Enoph1 Erbb3 Ercc4 Ergic1 Erh Esrra Etv4 Ewsr1 F8 Fam117a Fam185a Fam193a Fam32a Farsb Fbxl20 Fbxw8 Fech Fermt3 Fnbp1 Foxe1 Foxk1 Ftl1 Fundc2
Gadd45a Galnt2 Gapdh Garem1 Gemin4 Get3 Get4 Gfus Glra2 Glrx5 Gm20605 Gm20716 Gm21970 Gm28043 Gm37988 Gm42669 Gm42688 Gm45799 Gm50253 Gm8229 Gna11 Gnl2 Gnl3 Gopc Gpi1
Gpr108 Gramd1a Gramd4 Grap Grk1 Grk5 Grpel1 Gtpbp2 Gusb Gys1 H13 H1f0 H1f3 H1f4 H1f5 H2-D1 H2-Eb1 H2-T27 H2ac1 H2ac11 H2ac18 H2ac24 H2ac6 H2ac7 H2az1
H2bc18 H2bc23 H4c1 H4c12 H4c16 H4c2 H4c3 H4c8 H4c9 Hacd2 Hars2 Hat1 Hdac1 Hdgf Herc6 Hibadh Hint1 Hirip3 Hmces Hmgn1 Hmgn2 Hmgn2-ps Homer1 Hoxd1 Hspa2
Htatsf1 Hydin Ier5 Ift140 Ift56 Igbp1 Ighmbp2 Il9r Impdh2 Ints3 Intu Irf7 Irf9 Isy1 Itga10 Itm2c Itpa Josd1 Kansl2 Kat5 Kdelr2 Kdm1a Kdm2b Khnyn Khsrp
Kif13b Kif15 Kif21b Kif22 Klhdc4 Klhl11 Klhl6 Klhl7 Kpna2rt L3mbtl2 Lancl1 Larp1 Lars1 Leng8 Lix1l Lman2l Lpcat1 Lrp11 Lrp8 Lrpap1 Lsm12 Ltb Ly86 Ly9 Lyrm4
Maco1 Maea Man2a2 Map3k9 Map4k1 Mapkapk2 Marchf9 Mbd2 Mc1r Mcm3ap Megf9 Mepce Mettl25 Mettl26 Mettl3 Mfap1a Mgme1 Mims2 Mindy3 Minpp1 Miso1 Mllt1 Mllt6 Mlxip Morc2a
Morf4l1 Mpv17l2 Mr1 Mre11a Mrpl22 Mrpl35 Mrpl38 Mrpl45 Mrps27 Msh6 mt-Atp6 mt-Co2 mt-Nd1 mt-Nd4 mt-Nd5 mt-Nd6 Mta1 Mtfr2 Mtrnr2l7 Mzb1 Mzt2 Nagpa Naip5 Nanp Ncbp1
Ncln Ndufa3 Ndufa7 Necap2 Neil3 Nek2 Nelfcd Neurl2 Nfkbia Nip7 Nkx2-2 Nme4 Noa1 Nop2 Nop53 Nop58 Notch3 Nuak2 Nudc Nudt3 Nup160 Nup214 Nup54 Ogfod2 Ogfr
Or10ag57 Or2ag13 Or4f14b Or5b124 Or5w19 Or6c6c Or8b40 Orai3 Osgep P2rx7 Pafah1b3 Palb2 Pank2 Patl1 Pax5 Pbx3 Pclo Pcnp Pdcd7 Pde5a Pdss1 Pebp1 Pes1 Pex11a Pex11g
Pfdn6 Pfn1 Pgap6 Pgd Phf1 Phkb Pigg Pim3 Pin1 Pip4k2b Pisd Pkhd1 Pkn1 Pld2 Pmm1 Pnkd Pnpla6 Polr2e Pou2af1 Ppia Ppil2 Ppm1g Ppp1r15a Ppp4c Ppp5c
Prelid3b Prex1 Prickle2 Prkcb Prmt5 Prob1 Prpf4 Prps1 Psmb5 Psmc3ip Psmd10 Psmd7 Psme2 Psme2b Ptma Ptov1 Ptpn1 Ptpn6 Pyurf Rab11fip1 Rab21 Rab29 Rab33b Rabif Rabl6
Rack1 Ranbp10 Rapgefl1 Rbbp4 Rbks Rbl2 Rbm10 Rbm14 Rbm7 Rdh13 Recql4 Rex1bd Rftn2 Rgmb Rhobtb3 Riox1 Rlig1 Rnf167 Rnf225 Rnf31 Rngtt Rpl13a Rpl14 Rpl18 Rpl18a
Rpl23 Rpl23a Rpl24 Rpl27a Rpl30 Rpl35 Rpl36 Rpl36a Rpl37 Rpl39 Rpl4 Rpl41 Rpl7 Rpl7a Rpl9 Rplp0 Rps11 Rps12 Rps15 Rps16 Rps17 Rps19bp1 Rps20 Rps25 Rps27a
Rps28 Rps3 Rps3a1 Rps6 Rps9 Rpusd2 Rragc Rrp15 Rrp7a Rxrb Safb2 Samd1 Sars1 Sars2 Sart1 Sart3 Scfd2 Scnm1 Sdccag8 Sdhaf1 Sec61a1 Sez6l Sf3a1 Sf3b2 Sf3b6
Sfxn5 Sh2b1 Shisa5 Shmt2 Siglecg Ska3 Skap2 Slc12a9 Slc25a28 Slc25a34 Slc25a5 Slc35f6 Slc49a3 Slc71a2 Slc7a5 Slc8b1 Slmap Sltm Slx1b Smap2 Smarcd2 Smo Smyd5 Snrnp70 Snrpe
Snx8 Sowahc Spag11b Spag7 Spcs3 Spg11 Spib Sppl3 Spryd3 Srf Srsf4 Srsf9 Ssu72 St6galnac3 Stk11 Stmp1 Strn4 Stx6 Stxbp2 Suclg2 Suds3 Sugp1 Tagap Tagap1 Taldo1
Tbc1d13 Tbc1d22b Tbc1d9b Tcea1 Tcf25 Tedc1 Telo2 Thap3 Thoc6 Timm13 Timm8a1 Tle5 Tm4sf20 Tmed2 Tmem115 Tmem147 Tmem160 Tmem181a Tmem185b Tmem256 Tmem72 Tmtc1 Tnfrsf12a Tomm40 Tomm5
Topbp1 Tor3a Tpgs1 Tpm3-rs7 Tpt1 Trappc3 Trappc9 Trib2 Trim56 Triobp Trmt11 Trmt2a Trmt5 Tsen15 Tsen54 Tsnax Tsr3 Tuba1c Tubb5 Tubg1 Tubg2 Twf2 Txlna Txndc15 U2af1
U2af2 Uba52rt Ube2g2 Ube2q1 Ube2srt Ubqln4 Ubxn1 Ubxn4 Uchl3 Uchl5 Uck1 Ugt3a2 Umps Unc93b1 Uqcc2 Uqcrb Uqcrh Urb2 Usp11 Usp4 Vegfa Vkorc1l1 Vmn1r43 Vmn2r79 Vmn2r98
Vmn2r99 Vps26b Vps33a Vps36 Vps37a Vstm5 Vti1a Wdfy1 Wdr18 Wdr74 Wdr77 Wrap73 Xpc Xrcc1 Xylb Yaf2 Yju2 Ywhaq Zc3h14 Zfand2b Zfp184 Zfp341 Zfp36l1 Zfp512b Zfp748
Zfp773 Zfp830 Zfp846 Zmynd19 Zpr1 Zxdb
